# intracellular monoatomic cation homeostasis

Organism: Danio rerio
Source: Gene Ontology annotations
Aspect: biological process
Evidence codes: IBA biological aspect of ancestor; IEA electronic annotation

A homeostatic process involved in the maintenance of a steady state level of monoatomic cations within a cell. Monatomic cations (also called simple cations) are cations consisting of exactly one atom.

Genes annotated directly (1):
- fxn (frataxin): involved in, IEA

Genes annotated directly: involved in, IBA (5):
- slc39a10 (solute carrier family 39 member 10)
- slc39a14 (solute carrier family 39 member 14)
- slc39a5 (solute carrier family 39 member 5)
- slc39a6 (solute carrier family 39 member 6)
- slc39a8 (solute carrier family 39 member 8)

Further genes annotated to more specific terms (102):
smdt1b cybrd1 htt rgn gprc6a ccdc47 atp6v0a2a slc8a3 slc30a10 sv2bb kcnh1b atp6ap1a trpc5a metap1 slc4a7 slc30a7 slc24a4a trpc6b atp6v1h slc24a2b trpc4b cav1 si:ch73-173p19.2 slc39a13 hpxa
tmem175 slc40a1 slc30a5 slc4a2a stim1a pdzd8 slc24a1 ryr2a slc24a4b slc30a1a slc39a7 ryr1b atp6v0a1a selenok atp6ap1b slc30a9 glrx3 asph trpc3 atp2a3 gphra vma22 si:ch211-202p1.5 slc4a4b mcur1
tmem64 hamp atp1b2a micu2 clcc1 dhrs7cb tcirg1a slc24a3 trpc2a letm1 fthl30 atp6v0a1b ryr2b iscub atp6ap1lb wwox tmem178a ryr1a atp6v0d1 cyb561 micu1 atp2c1 fbxl5 slc30a1b atp7b
ryr3 casr edn2 stc2b slc8a2b atp13a1 atp1a3a homer1b sco2 mcu slc7a11 ncoa4 fyna ca15b slc4a3 cln6a slc39a9 herpud1 zng1a si:dkey-28b4.8 tmco1 atp2b3a abcb7 smdt1a atp2a1l
snapin cyb561a3a

Identifier: GO:0030003
Synonyms: cellular monoatomic cation homeostasis
Parent terms: is a intracellular monoatomic ion homeostasis; is a monoatomic cation homeostasis
Child terms with annotated genes: intracellular calcium ion homeostasis (53); intracellular copper ion homeostasis (2); intracellular iron ion homeostasis (17); intracellular zinc ion homeostasis (14); intracellular sodium ion homeostasis (2); intracellular potassium ion homeostasis (2); regulation of intracellular pH (21)
